Compound: PD119632
Species: Homo sapiens
Database: Probes & Drugs

Targets (9):
- CTSB (cathepsin B): biochemical pActivity 5.6
- CTSK (cathepsin K): biochemical pActivity 8.52
- CTSL (cathepsin L): biochemical pActivity 5.0
- CTSS (cathepsin S): biochemical pActivity 7.8
- CYP1A2 (cytochrome P450 family 1 subfamily A member 2): biochemical pActivity 4.46
- CYP2C19 (cytochrome P450 family 2 subfamily C member 19): biochemical pActivity 4.46
- CYP2C9 (cytochrome P450 family 2 subfamily C member 9): biochemical pActivity 4.46
- CYP3A4 (cytochrome P450 family 3 subfamily A member 4): biochemical pActivity 4.46
- KCNH2 (potassium voltage-gated channel subfamily H member 2): cellular pActivity 5.51
